Factor: DYRK1A (dual specificity tyrosine phosphorylation regulated kinase 1A)
Species: Homo sapiens
Database: GTRD 20.06
Method: at least one ChIP-seq meta-cluster of the factor in the promoter, -1000 to +100 bp from the transcription start site

Bound genes (848):
PPP1R12A, LRSAM1, LINC02453, MBTPS1, GOLM2, TEAD1, EFNA3, TIMM17A, SEC63, LINC01116, TSPAN17, GGNBP2, SMC5, AC120024.1, AL133551.1, CCDC77, SLC9A7, MTRF1L, AKAP1-DT, RPA3, ANKRD13C, KIAA1191, INKA2, WDR59, ENSG00000246560,
COX11, GMPPA, RBM17, TZMP1, MCCC2, DDX19A, ANKRD54, AP4E1, C1orf74, TCEANC2, TAS1R1, SNX5, ENSG00000279259, SF1, ENSG00000255073, AC053503.5, SPCS2, SMC4, AGBL3, UHRF2, TMEM59, COQ9, SNHG16, AC004839.2, CLASP1,
SRP19, RFC3, CDC5L, FAM216A, MIR4470, FUNDC2, ZNF346, CDH13-AS2, TUSC3, HDAC10, SLC15A4, ANK3, MFSD8, ATPSCKMT, SLC44A1, NAE1, B4GAT1, MSH5-SAPCD1, BZW1, AIDA, PSMD5, ZFP91, PPP4R3B-DT, NUP37, SPATA33,
ZCCHC14, SRSF10, BCAP29, AC010761.6, PAXBP1, RHEX, CBR3-AS1, GRB2, ENSG00000229539, ZNF559-ZNF177, WDR46, GID8, ZBED11, MAP1LC3B, NSDHL, CCDC47, MPC2, GSE1, OXCT1, NCOA4, TROAP, MED16, MSH5, RPPH1, ZZZ3,
H3C9P, FAM111A-DT, TLDC2, PDRG1, SNORD2, NRBF2, MYNN, PRPF31, POLR1C, ENSG00000224358, CSDE1, MATR3, WDR44, MED1, CLPX, RAB27A, RPS9, PSMC5, YY1, TGOLN2, MLF2, PCCA, H4C8, CATSPERG, ENSG00000270136,
SOWAHC, LYRM7, EIF1AD, CCND1, PTK7, AC008443.4, PIH1D1, IFT74-AS1, CHURC1, SEPTIN10, MGAT5B, ENSG00000230530, SMNDC1, MRPS18B, STAG3L4, THAP7, RPL10A, DHX8, ZNF185, RIC8B, SLC39A7, PSMD14-DT, UBR3, XPNPEP1, ARPC4,
ATP1A1-AS1, RNA5SP456, ENSG00000256632, GPATCH3, SMG7-AS1, POLG-DT, DHFR2, RBM4B, FAM111A, MAPK14, AC003991.1, ARPC4-TTLL3, LINC02572, HSPA6, RNASE4, ENSG00000212127, ENSG00000169093, CILK1, EIF5, PRDX4, TSPYL1, ENSG00000223458, ICMT, ZNF286B, LINC02800,
ATG4A, TTC14, MIR4521, ENSG00000270761, GRWD1, TXNDC9, PMS2P4, RPL26, ENSG00000283549, ENSG00000258653, PXMP2, NAA60, HELQ, PCMTD1, CETN2, RPL7A, KBTBD6-DT, ENSG00000279329, C5orf24, ENSG00000273674, PABPC4, IKZF5, C1RL-AS1, TERC, GGH,
SNRNP70, RAB33B, AC134349.1, ENSG00000233937, HOMER2, PRDX1, TIA1, CCT8, SLC35B4, VDAC3, AC083880.1, RPS2, SIL1, HOXA13, MDH1B, ZNF317, ZSCAN25, TMEM107, COMTD1, ETFA, ZNF420, GIPC2, CHURC1-FNTB, ENSG00000255513, CENPT,
MED22, KIRREL3, NDUFA7, AC069213.1, RPS11, BANP, AL390066.1, SSBP4, IMP3, DCAF16, CDK12, MRPS7, SNORA78, MRPL39, MAU2, ATP5PB, FDPS, C2orf42, NPR3, POLDIP3, VMP1, DDHD2, RPL4, DARS1, LTA4H,
HERPUD2, MICOS10-DT, STIM2, ENSG00000269038, KBTBD6, CFAP70, RPL23, SMG7, SSR4, EHD2, PCDH1, RNU6-9, SUPT5H, AC093904.1, SNORD58B, DIDO1, MARCHF7, FTCD, CLPTM1, THUMPD3-AS1, SMG5, ZNF136, DBR1, HJV, PTPN1,
DCTN2, WARS2-AS1, SACM1L, KLHL27, PLOD2, AC015802.4, RNASE11, ENSG00000233975, VTRNA1-1, ENSG00000272869, TRAPPC2, CHUK, TTC23, TARDBP, ERH, ENSG00000266824, ENSG00000279886, F12, NAA38, PARP2, STRIP1, EXOC8, COASY, ACBD4, PRPF40B,
ICMT-DT, MIR2113HG, AKAP1, DENR, TMEM79, PPEF1, GOLGA8B, LINC02168, RPS19, TLCD1, DHX37, SDK2, COPB2-DT, SH3BGRL, TAB3, RPS15, HSBP1, DGUOK, PANK2, LSM14A, TCF4, C6orf89, TMEM11-DT, SRCAP, EDRF1,
ENSG00000229291, AC112907.3, LSM8, NDUFA11, NFYC, SETD5, MAP4K5, CUL3, PPCDC, SCAMP5, TMEM209, DNER, BRF1, AC051619.8, ZNF839, NKRF, ERCC6L2-AS1, EIF4A3, MAK16, CCNT1, FASTKD2, SIRT5, ENSG00000272259, SPOCK1, MYO1C,
POLE, ZNF345, PRMT5, GPN3, FAM76A, SNORA21, DPYSL3, DDX19A-DT, ENSG00000224157, CCNJ, COL1A1, JOSD2, NOL9, SLC60A1, PFDN6, VTRNA1-2, PRR4, AP001107.5, PRTG, AC092720.1, MICOS10, ENSG00000240050, LINC03146, RNF38, PIGW,
RBM39, AC009961.1, TTC14-DT, ABHD18, COX7B, ENSG00000244619, CDC25B, MMS22L, GLCE, C1RL, DRG1, SKA3, HEG1, GPR19, DPP9, ILF2, UPF3B, MOB1B, VPS51, OSMR, ASXL1, PURA, NKTR, POLR3E, HNRNPH3,
SHPRH, FSIP1, PRH1, ASH2L, NCOA7, ENSG00000268364, MRE11, PIPOX, TYW1, ENSG00000260430, AC106874.1, YOD1, ITPR3, TAF1C, LIN7C, NCAPG2, LUC7L2, CIAPIN1, ATP5MC1, MIR100HG, LINC02236, FMC1-LUC7L2, BCAS4, OFD1, AP001107.3,
ZNF697, PTRH2, SLC25A4, RAB33B-AS1, PPM1G, RPL17-C18orf32, ENSG00000259060, CDC20, SMDT1, CD320, SHQ1, RPS28, METTL16, WASHC4, SEPTIN7-DT, PPP4R3B, FBXL5, ENSG00000250938, ENSG00000250222, XRRA1, HMOX2, NUDT2, STYXL1, S100A2, FBN1-DT,
ATN1, ENSG00000272822, STXBP4, SRSF5, JAKMIP2-AS1, LINC01962, POLG, SLC25A11, CYB5D1, CHIC2, DMXL1, AD000671.3, TMEM127, AKT1S1, SMARCC2, CACYBP, FHL1P1, CEP350, SEC62, ADAT1, GRK6, RRAGA, AC064807.3, ENSG00000259171, ANKRD13C-DT,
AHCYL1, CNPY2, PPP1R2, CCNG1, BANF1, WARS2, DZIP3, CCNJL, NPRL3, RNU6ATAC, COPB2, SLC12A2, HERC1, ANG, TBC1D17, LAMP1, SNX18, HERPUD2-AS1, AC073896.4, QRICH1, MAD1L1, NANP, ETV5, DNTTIP2, DIS3,
THAP1, Y_RNA, GRIK4, EFHC1, ENSG00000263212, LRRC28, CARMIL1, AL596094.1, CHAF1A, GPBP1, KIN, NOP16, RAB37, POLR2E, ASPH, PRPF4, ENSG00000255198, AFF4-DT, DDX42, ATAD3A, DNAJC27-AS1, MICU2, ENSG00000249494, GGA3, SMARCC1,
PRMT5-DT, AGL, AC008738.1, MRPL57, CLP1, SPTY2D1, ATF2, THADA, Telomerase-vert, WDR77, TMEM245, MRPS14, MIR3678, LIN37, DNAJA3, SUGP1, ABI1, ADNP, CIAO1, NSUN3, NAPEPLD, AP5Z1, ITGA3, COX4I1, SPDL1,
AHSA2P, MIR3912, ENTPD1-AS1, CLIC1, TCF3, SENP7, PGBD4, ZNF790, PNN, EHD1, MGME1, SLC14A2, SLC39A9, TFRC, PSMB3, GATAD1, MAD2L1, NCAPG, PHF5A, TEX9, ADISSP, RSL24D1, TRAPPC3, ZNF850-DT, RFC5,
FBN1, AGA, UIMC1, RPS6, GPR146, ERCC6L2, PARPBP, TADA3, GORASP2, EPHB3, MKKS, RAB1B, ACO2, RPS3A, RELCH, TAOK1, DSE, EMC7, RNU1-8P, UMAD1, TMEM11, AURKAIP1, LASP1, PHF12, AC073389.1,
ZFC3H1, CUL5, PPOX, RNPC3-DT, ERICH6-AS1, ENSG00000228801, COQ2, SYN3, DNAJC27, AL353708.1, ZNF850, POLR2H, KPNA2, WDR27, THAP7-AS1, WDR6, BCAR3, SLC12A2-DT, AL109811.4, ENSG00000250061, RAMAC, RBM26-AS1, SPAG16, MDH2, UPF3A,
SYPL1, ATF4, PHB1, LTV1, ENSG00000231770, TASOR2, AL133396.2, MAP2K2, SEC22C, FUBP1, PRH1-PRR4, FAM135A, SRRT, SIPA1L1, IFT46, ANKFY1, AC016257.1, DCAF6, BCAS3, TRIM37, SAXO1, ATP5F1C, FTSJ3, PFKFB2, CFAP418,
FGFR1OP2, S100A3, THAP2, NANS, ADAMTS7P4, AL118558.3, GSAP, ARF3, GDI2, FMC1, GRK4, ENSG00000167774, RPS15A, EMD, RPS7, CNP, SPC25, MAP3K7, CST3, INTS9, RXRB, RNU12, BTN2A3P, BROX, ENSG00000263809,
SLU7, TIPIN, MGRN1, UBE2D3, PDPR2P, NOP14, PIGN, ZWILCH, ASF1B, ERICH6, INTS13, ATG4B, RICTOR, ENSG00000196096, ASNSD1, HMGN5, FBXO31, LRP3, CENPC, ATL1, DRC4, B4GAT1-DT, AL158835.2, EFHD1, MYO19,
LINC01426, USP47, PLXDC1, PIBF1, SNHG3, METTL26, SPRTN, TBC1D5, ZFP30, WDR73, HSPH1, ARRDC3, RNY3, PTPN4, CDC20-DT, RNF167, LOC100422399, PTGR2, CENPB, DFFA, CYB561D1, ZMYM3, NKAP, EIF4A2, UBE2D2,
TMEM18, TMCO1, ANKRD49, IKBKB, ATF7-NPFF, SGSM2, ENSG00000280987, CORO7, CREBZF, BCLAF1, SSR1, RBM26, ENSG00000227492, IDH3G, USP39, HSPA4, ANKRD36B, NUDT5, ABCC10, ALOXE3, RNU4ATAC, NUCLEOLIN, CCT5, CST9, TFPT,
RFK, AHCTF1, HUWE1, ZNF337-AS1, NEK2-DT, HMBOX1, AKAP11, NAA35, SMARCA5, ENSG00000260018, NOL11, PPP1R10, ACADSB, F8, MRTFB, POLR2B, IREB2, RPL17, SEMA3B, PSMD14, XPC, CDC26, RBM15, SLX4IP, AL355075.4,
SLC25A26, HASPIN, CAND1, VTRNA1-3, ADGRL1-AS1, USP54, PHAF1, LPXN, RPL12, ZNF302, PLEKHG2, ZNF217, FKBPL, C6orf120, RC3H2, MOB1A, IFT80, CCNC, ATF7, RNPC3, ERGIC2, PUF60, TSR1, EPCIP-AS1, NDUFS7,
CD2AP, EDRF1-DT, NPTN, CDC123, DNAJB4, JPH2, RBPJ, HDAC6, AL020996.1, NPM1, RCC1, RAB11A, ENSG00000279691, CIP2A, MAGOHB, RPL27A, MRPS18C, C1S, MTFR1L, ENSG00000258982, ENSG00000144785, MCRIP2, GCLC, IFRD1, ZW10,
CHMP1A, BDNF-AS, AL591222.1, DLX1, AC084082.1, YIPF3, GOLGB1, ENSG00000267740, BTBD10, TUBGCP5, ZKSCAN2, ZNF414, TRIM41, IFT74, SUCLG1, ETF1, POP7, NMRAL1, Z93241.1, ZNF559, MIR933, ITGAE, SEPTIN7
